short-rib thoracic dysplasia 8 with or without polydactyly
Mus musculus, Alliance of Genome Resources disease annotations

An asphyxiating thoracic dystrophy that has material basis in compound heterozygous mutation in the WDR60 gene on chromosome 7q36.

Identifier: DOID:0110094
Synonyms: short rib polydactyly syndrome 6; SHORT RIB-POLYDACTYLY SYNDROME, TYPE VI; SRPS6; SRTD8
Parent terms: is a asphyxiating thoracic dystrophy; is a autosomal recessive disease
Evidence codes: IEA electronic annotation

Associated genes (1):
- Dync2i1 (dynein 2 intermediate chain 1): implicated via orthology, IEA based on DYNC2I1 (Hsa), wdr-60 (Cel)
